PMC2679904__F1
Homo sapiens, Harmonizome dataset PFOCR Pathway Figure Associations 2024

TLR mediated signaling (Pathway Figure Optical Character Recognition, )

Study: PMC2679904
Link: https://pfocr.wikipathways.org/figures/PMC2679904__F1.html
Set type: pathway
Association: protein-pathway associations extracted from figures in published literature
Measurement: association by literature curation

Genes (11):
IRAK1 IRAK4 IRF2 IRF3 MYD88 TAB2 TAB3 TBK1 TIRAP TRAF3 TRAF6
